Gene list: Gambling, Pathological
Species: Homo sapiens
Database: Harmonizome dataset DisGeNET Gene-Disease Associations
Link: https://www.disgenet.org/browser/0/1/0/C0030662
Set type: disease
Association: gene-disease associations curated from genetic association studies
Measurement: genetic association by data aggregation from genome-wide association and other genetic association studies

Genes (26):
BAG3, BDNF, CHPT1, CIT, COMT, CREB1, DBH, DHDDS, DRD1, DRD2, DRD3, DRD4, FZD10, HTR1B, HTR2A, KRT7, LEP, MAOA, MAOB, OPRM1, PLTP, SCLY, SLC6A3, TAL1, TRIM31,
VLDLR
